Organism: Mus musculus (genes given as human orthologs)
Source: Harmonizome dataset MPO Gene-Phenotype Associations
Set type: phenotype
Association: gene-phenotype associations from phenotyping studies of knockout mice
Measurement: association by various assays depending on phenotype

Genes (106):
- CRIPTO (cripto, EGF-CFC family member)
- LDB1 (LIM domain binding 1)
- OPA1 (OPA1 mitochondrial dynamin like GTPase)
- TCF7L1 (transcription factor 7 like 1)
- PLPP3 (phospholipid phosphatase 3)
- KMT2A (lysine methyltransferase 2A)
- NOG (noggin)
- TXNRD1 (thioredoxin reductase 1)
- EPB41L5 (erythrocyte membrane protein band 4.1 like 5)
- TCTN2 (tectonic family member 2)
- CNOT9 (CCR4-NOT transcription complex subunit 9)
- SMAD2 (SMAD family member 2)
- DAD1 (defender against cell death 1)
- DLL3 (delta like canonical Notch ligand 3)
- SOX17 (SRY-box transcription factor 17)
- NODAL (nodal growth differentiation factor)
- TENM4 (teneurin transmembrane protein 4)
- NSD1 (nuclear receptor binding SET domain protein 1)
- NR6A1 (nuclear receptor subfamily 6 group A member 1)
- DACT1 (dishevelled binding antagonist of beta catenin 1)
- GDF3 (growth differentiation factor 3)
- FGFR1 (fibroblast growth factor receptor 1)
- EXOC4 (exocyst complex component 4)
- LMO2 (LIM domain only 2)
- NCKAP1 (NCK associated protein 1)
- WNT3A (Wnt family member 3A)
- APH1A (aph-1A gamma-secretase subunit)
- PTPN11 (protein tyrosine phosphatase non-receptor type 11)
- PTK2 (protein tyrosine kinase 2)
- LHX1 (LIM homeobox 1)
- PAXIP1 (PAX interacting protein 1)
- LFNG (LFNG O-fucosylpeptide 3-beta-N-acetylglucosaminyltransferase)
- TBXT (T-box transcription factor T)
- SMAD5 (SMAD family member 5)
- CDX2 (caudal type homeobox 2)
- ITGA5 (integrin subunit alpha 5)
- BMPR2 (bone morphogenetic protein receptor type 2)
- FRS2 (fibroblast growth factor receptor substrate 2)
- MED12 (mediator complex subunit 12)
- KDM6A (lysine demethylase 6A)
- HHEX (hematopoietically expressed homeobox)
- AMN (amnion associated transmembrane protein)
- FOXA2 (forkhead box A2)
- SP8 (Sp8 transcription factor)
- MESP2 (mesoderm posterior bHLH transcription factor 2)
- BMP4 (bone morphogenetic protein 4)
- TCF15 (transcription factor 15)
- FLRT3 (fibronectin leucine rich transmembrane protein 3)
- MPI (mannose phosphate isomerase)
- PTEN (phosphatase and tensin homolog)
- RNASEH2B (ribonuclease H2 subunit B)
- LIAS (lipoic acid synthetase)
- SIX3 (SIX homeobox 3)
- ROR2 (ROR family WNT receptor 2)
- POGLUT1 (protein O-glucosyltransferase 1)
- RDH10 (retinol dehydrogenase 10)
- SMAD4 (SMAD family member 4)
- CCNF (cyclin F)
- PSEN1 (presenilin 1)
- CTNNBIP1 (catenin beta interacting protein 1)
- TMED2 (transmembrane p24 trafficking protein 2)
- TCTN1 (tectonic family member 1)
- NUMB (NUMB endocytic adaptor protein)
- DNM1L (dynamin 1L)
- APC (APC regulator of Wnt signaling pathway)
- BMP7 (bone morphogenetic protein 7)
- CNBP (CCHC-type zinc finger nucleic acid binding protein)
- SMAD1 (SMAD family member 1)
- WNT3 (Wnt family member 3)
- WLS (Wnt ligand secretion mediator)
- ZIC3 (Zic family zinc finger 3)
- GATA4 (GATA binding protein 4)
- NOTCH1 (notch receptor 1)
- AXIN1 (axin 1)
- DLL1 (delta like canonical Notch ligand 1)
- FN1 (fibronectin 1)
- DKK1 (dickkopf Wnt signaling pathway inhibitor 1)
- EFNB2 (ephrin B2)
- GLI2 (GLI family zinc finger 2)
- GDF11 (growth differentiation factor 11)
- CYP26A1 (cytochrome P450 family 26 subfamily A member 1)
- FURIN (furin, paired basic amino acid cleaving enzyme)
- FOXB1 (forkhead box B1)
- RAD51D (RAD51 paralog D)
- MIXL1 (Mix paired-like homeobox)
- CSK (C-terminal Src kinase)
- OTX2 (orthodenticle homeobox 2)
- PRKCI (protein kinase C iota)
- HGS (hepatocyte growth factor-regulated tyrosine kinase substrate)
- MIB1 (MIB E3 ubiquitin protein ligase 1)
- BPTF (bromodomain PHD finger transcription factor)
- HAND1 (heart and neural crest derivatives expressed 1)
- DLG3 (discs large MAGUK scaffold protein 3)
- CTNNB1 (catenin beta 1)
- NCSTN (nicastrin)
- CCDC160 (coiled-coil domain containing 160)
- KIF3A (kinesin family member 3A)
- RASA1 (RAS p21 protein activator 1)
- RIPPLY2 (ripply transcriptional repressor 2)
- MAPK1 (mitogen-activated protein kinase 1)
- ALDH1A2 (aldehyde dehydrogenase 1 family member A2)
- KMT2B (lysine methyltransferase 2B)
- FGF8 (fibroblast growth factor 8)
- HIRA (histone cell cycle regulator)
- VCL (vinculin)
- CC2D2A (coiled-coil and C2 domain containing 2A)

Gene list: abnormal rostral-caudal axis patterning
anomaly in the development or formation of the axis that runs from the head to the tail of the body (Mammalian Phenotype Ontology, MP_0005221)
Link: http://www.informatics.jax.org/searches/Phat.cgi?id=MP:0005221
